dilated cardiomyopathy 2F
Xenopus tropicalis, Alliance of Genome Resources disease annotations

A dilated cardiomyopathy that is characterized by refractory ventricular arrhythmias and severe heart failure and that has material basis in homozygous mutation in the BAG5 gene on chromosome 14q32.

Identifier: DOID:0081162
Synonyms: CMD2F
Parent terms: is a autosomal recessive disease; is a dilated cardiomyopathy
Evidence codes: IEA electronic annotation

Associated genes (1):
- bag5 (BAG cochaperone 5): implicated via orthology, IEA based on BAG5 (Hsa), Bag5 (Mmu)
